Organism: Homo sapiens
Source: Enrichr library Jensen DISEASES
Set type: genes associated with a disease
Resource: http://diseases.jensenlab.org/

Genes (34):
- ADAMTS19 (ADAM metallopeptidase with thrombospondin type 1 motif 19)
- ADRA2A (adrenoceptor alpha 2A)
- CAV3 (caveolin 3)
- CYLC1 (cylicin 1)
- DENND4B (DENN domain containing 4B)
- EPB41L2 (erythrocyte membrane protein band 4.1 like 2)
- FAF1 (Fas associated factor 1)
- FMO3 (flavin containing dimethylaniline monoxygenase 3)
- G2E3 (G2/M-phase specific E3 ubiquitin protein ligase)
- GMDS (GDP-mannose 4,6-dehydratase)
- LIAS (lipoic acid synthetase)
- MDGA2 (MAM domain containing glycosylphosphatidylinositol anchor 2)
- MICU3 (mitochondrial calcium uptake 3)
- MTNR1B (melatonin receptor 1B)
- MTUS2 (microtubule associated scaffold protein 2)
- NEDD4L (NEDD4 like E3 ubiquitin protein ligase)
- NWD2 (NACHT and WD repeat domain containing 2)
- OPA3 (outer mitochondrial membrane lipid metabolism regulator OPA3)
- OXTR (oxytocin receptor)
- P2RY2 (purinergic receptor P2Y2)
- POU3F4 (POU class 3 homeobox 4)
- PRIMA1 (proline rich membrane anchor 1)
- RPL9 (ribosomal protein L9)
- RXRG (retinoid X receptor gamma)
- SGIP1 (SH3GL interacting endocytic adaptor 1)
- ST6GALNAC3 (ST6 N-acetylgalactosaminide alpha-2,6-sialyltransferase 3)
- SYT1 (synaptotagmin 1)
- TRIM47 (tripartite motif containing 47)
- TRIM65 (tripartite motif containing 65)
- TSN (translin)
- UGDH (UDP-glucose 6-dehydrogenase)
- UQCRFS1 (ubiquinol-cytochrome c reductase, Rieske iron-sulfur polypeptide 1)
- WDR41 (WD repeat domain 41)
- WDR7 (WD repeat domain 7)

Gene set: Disease of mental health
